islet amyloid polypeptide processing (GO:0034231)
Homo sapiens, miEAA, GO Annotations indirect mature

microRNAs (25):
hsa-miR-1266-5p, hsa-miR-1288-3p, hsa-miR-144-5p, hsa-miR-211-3p, hsa-miR-224-3p, hsa-miR-30a-3p, hsa-miR-30d-3p, hsa-miR-30e-3p, hsa-miR-3199, hsa-miR-335-3p, hsa-miR-3664-3p, hsa-miR-4270, hsa-miR-4328, hsa-miR-4441, hsa-miR-4518, hsa-miR-4666b, hsa-miR-4694-3p, hsa-miR-500b-3p, hsa-miR-5011-3p, hsa-miR-522-3p, hsa-miR-660-5p, hsa-miR-6754-5p, hsa-miR-6843-3p, hsa-miR-6848-3p, hsa-miR-8052
